# bone structure disease

Organism: Rattus norvegicus
Source: Alliance of Genome Resources disease annotations
Evidence codes: IEA electronic annotation

A bone disease that has material basis in an abnormality in the location or function of the skeletal structure.

Associated genes (2):
- Qrfpr (pyroglutamylated RFamide peptide receptor): implicated via orthology, IEA based on Qrfpr (Mmu)
- Postn (periostin): implicated via orthology, IEA based on Postn (Mmu)

Further genes annotated to more specific terms (77):
- Atg7 (autophagy related 7)
- Col9a3 (collagen type IX alpha 3 chain)
- Fbn1 (fibrillin 1)
- Myh7 (myosin heavy chain 7)
- Rin2 (Ras and Rab interactor 2)
- Tph1 (tryptophan hydroxylase 1)
- Mmp1 (matrix metallopeptidase 1)
- Aspn (asporin)
- Slc26a2 (solute carrier family 26 member 2)
- Elp1 (elongator acetyltransferase complex subunit 1)
- Pappa (pappalysin 1)
- Mmp3 (matrix metallopeptidase 3)
- Ccr2 (C-C motif chemokine receptor 2)
- Sspo (SCO-spondin)
- Myh6 (myosin heavy chain 6)
- Gdnf (glial cell derived neurotrophic factor)
- Trpv4 (transient receptor potential cation channel, subfamily V, member 4)
- Adamts4 (ADAM metallopeptidase with thrombospondin type 1 motif, 4)
- Ppp2r3b (protein phosphatase 2, regulatory subunit B'', beta)
- Prmt5 (protein arginine methyltransferase 5)
- Cilp (cartilage intermediate layer protein)
- Adamts5 (ADAM metallopeptidase with thrombospondin type 1 motif, 5)
- Tbx6 (T-box transcription factor 6)
- Acan (aggrecan)
- Crk (CRK proto-oncogene, adaptor protein)
- Nfix (nuclear factor I X)
- Flnb (filamin B)
- Hoxa11 (homeobox A11)
- Hoxc10 (homeo box C10)
- Dpy19l1 (dpy-19 like C-mannosyltransferase 1)
- Dpy19l2 (dpy-19 like 2)
- Hoxd11 (homeobox D11)
- Kl (Klotho)
- Ngfr (nerve growth factor receptor)
- Mmp13 (matrix metallopeptidase 13)
- Ngf (nerve growth factor)
- Srd5a3 (steroid 5 alpha-reductase 3)
- Col1a1 (collagen type I alpha 1 chain)
- Fkbp14 (FKBP prolyl isomerase 14)
- Becn1 (beclin 1)
- Mir155 (microRNA 155)
- Katnb1 (katanin regulatory subunit B1)
- Slc39a8 (solute carrier family 39 member 8)
- Fbn2 (fibrillin 2)
- Map1lc3a (microtubule-associated protein 1 light chain 3 alpha)
- Timp1 (TIMP metallopeptidase inhibitor 1)
- Hif1a (hypoxia inducible factor 1 subunit alpha)
- Col1a2 (collagen type I alpha 2 chain)
- Bdnf (brain-derived neurotrophic factor)
- Kif6 (kinesin family member 6)
- Col10a1 (collagen type X alpha 1 chain)
- Slc10a7 (solute carrier family 10, member 7)
- Ptpn11 (protein tyrosine phosphatase, non-receptor type 11)
- Kif7 (kinesin family member 7)
- Col2a1 (collagen type II alpha 1 chain)
- Ptk7 (protein tyrosine kinase 7)
- Mbtps1 (membrane-bound transcription factor peptidase, site 1)
- Fos (Fos proto-oncogene, AP-1 transcription factor subunit)
- Slc6a9 (solute carrier family 6 member 9)
- Zmynd10 (zinc finger, MYND-type containing 10)
- Dhrs3 (dehydrogenase/reductase 3)
- Wwtr1 (WW domain containing transcription regulator 1)
- Pax7 (paired box 7)
- Inppl1 (inositol polyphosphate phosphatase-like 1)
- Col11a1 (collagen type XI alpha 1 chain)
- Adamts9 (ADAM metallopeptidase with thrombospondin type 1 motif, 9)
- Runx3 (RUNX family transcription factor 3)
- Gsk3b (glycogen synthase kinase 3 beta)
- Dnaaf1 (dynein, axonemal, assembly factor 1)
- Adgrg6 (adhesion G protein-coupled receptor G6)
- Thbs2 (thrombospondin 2)
- Clec3b (C-type lectin domain family 3, member B)
- Hoxd10 (homeo box D10)
- Elavl1 (ELAV like RNA binding protein 1)
- Yap1 (Yes1 associated transcriptional regulator)
- Selenon (selenoprotein N)
- Fgfr3 (fibroblast growth factor receptor 3)

Identifier: DOID:0080010
Synonyms: ABNORMAL BONE STRUCTURE
Parent terms: is a bone disease
Child terms with annotated genes: scoliosis (43); bone deterioration disease (31); spondylosis (2); spondylolysis (1); Spinal Curvatures (46)
